Gene list: RNA nuclease activity
Species: Homo sapiens
Database: Harmonizome dataset GO Molecular Function Annotations 2023
Description: Catalysis of the hydrolysis of phosphodiester bonds in chains of RNA. (Gene Ontology, GO_0004540)
Link: http://amigo.geneontology.org/amigo/term/GO:0004540
Set type: molecular function
Association: gene-molecular function associations from curated gene annotations
Measurement: association by literature curation

Genes (71):
- AGO1 (argonaute RISC component 1)
- AGO2 (argonaute RISC catalytic component 2)
- AGO3 (argonaute RISC catalytic component 3)
- AGO4 (argonaute RISC component 4)
- ANG (angiogenin)
- ANKZF1 (ankyrin repeat and zinc finger peptidyl tRNA hydrolase 1)
- AZGP1 (alpha-2-glycoprotein 1, zinc-binding)
- CNOT6 (CCR4-NOT transcription complex subunit 6)
- CNOT7 (CCR4-NOT transcription complex subunit 7)
- CPSF3 (cleavage and polyadenylation specific factor 3)
- DCPS (decapping enzyme, scavenger)
- DICER1 (dicer 1, ribonuclease III)
- DIS3L2 (DIS3 like 3'-5' exoribonuclease 2)
- ELAC1 (elaC ribonuclease Z 1)
- ELAC2 (elaC ribonuclease Z 2)
- ENDOG (endonuclease G)
- ENDOU (endonuclease, poly(U) specific)
- ERN1 (endoplasmic reticulum to nucleus signaling 1)
- ERN2 (endoplasmic reticulum to nucleus signaling 2)
- EXOG (exo/endonuclease G)
- EXOSC1 (exosome component 1)
- EXOSC10 (exosome component 10)
- EXOSC2 (exosome component 2)
- EXOSC3 (exosome component 3)
- EXOSC4 (exosome component 4)
- EXOSC5 (exosome component 5)
- EXOSC6 (exosome component 6)
- EXOSC7 (exosome component 7)
- EXOSC8 (exosome component 8)
- EXOSC9 (exosome component 9)
- INTS11 (integrator complex subunit 11)
- KHNYN (KH and NYN domain containing)
- LACTB2 (lactamase beta 2)
- MBLAC1 (metallo-beta-lactamase domain containing 1)
- N4BP1 (NEDD4 binding protein 1)
- NOB1 (NIN1 (RPN12) binding protein 1 homolog)
- NYNRIN (NYN domain and retroviral integrase containing)
- PDE12 (phosphodiesterase 12)
- PIWIL1 (piwi like RNA-mediated gene silencing 1)
- PIWIL2 (piwi like RNA-mediated gene silencing 2)
- PIWIL3 (piwi like RNA-mediated gene silencing 3)
- PIWIL4 (piwi like RNA-mediated gene silencing 4)
- PPP1R8 (protein phosphatase 1 regulatory subunit 8)
- RCL1 (RNA terminal phosphate cyclase like 1)
- RNASE1 (ribonuclease A family member 1, pancreatic)
- RNASE10 (ribonuclease A family member 10 (inactive))
- RNASE11 (ribonuclease A family member 11 (inactive))
- RNASE12 (ribonuclease A family member 12 (inactive))
- RNASE13 (ribonuclease A family member 13 (inactive))
- RNASE2 (ribonuclease A family member 2)
- RNASE3 (ribonuclease A family member 3)
- RNASE6 (ribonuclease A family member 6)
- RNASE7 (ribonuclease A family member 7)
- RNASE8 (ribonuclease A family member 8)
- RNASEH1 (ribonuclease H1)
- RNASEH2A (ribonuclease H2 subunit A)
- RNASEK (ribonuclease K)
- RNASEL (ribonuclease L)
- RNASET2 (ribonuclease T2)
- SAMHD1 (SAM and HD domain containing deoxynucleoside triphosphate triphosphohydrolase 1)
- SLFN12 (schlafen family member 12)
- SLFN13 (schlafen family member 13)
- SLFN14 (schlafen family member 14)
- SMG6 (SMG6 nonsense mediated mRNA decay factor)
- SND1 (staphylococcal nuclease and tudor domain containing 1)
- TSNAX (translin associated factor X)
- YBEY (ybeY metalloendoribonuclease)
- ZC3H12A (zinc finger CCCH-type containing 12A)
- ZC3H12B (zinc finger CCCH-type containing 12B)
- ZC3H12C (zinc finger CCCH-type containing 12C)
- ZC3H12D (zinc finger CCCH-type containing 12D)
